Organism: Homo sapiens
Source: TFLink, small-scale evidence

Targets (1):
- SNF8 (SNF8 subunit of ESCRT-II): inferred by curator [TRRUST]; PMID 19819239, 29087512

Transcription factor: MCM2 (minichromosome maintenance complex component 2)
